# PMC3142910__F5

Organism: Homo sapiens
Source: Harmonizome dataset PFOCR Pathway Figure Associations 2024
Set type: pathway
Association: protein-pathway associations extracted from figures in published literature
Measurement: association by literature curation

Schematic representation showing proposed role of TMPRSS6 regulation by the BMP6-SMAD signaling pathway and iron via ID1 (Pathway Figure Optical Character Recognition, )

Genes (9):
BMP6, HFE, HJV, ID1, SMAD1, SMAD4, SMAD5, SMAD7, TMPRSS6

Study: PMC3142910
Link: https://pfocr.wikipathways.org/figures/PMC3142910__F5.html
